sc (scute)
Drosophila melanogaster, ChIP-Atlas target genes

Method: ChIP-seq peaks within 5 kb of the transcription start site, averaged over public experiments; at most 1,000 genes are listed

Genes ranked by mean peak score (1000):
ORY, brat, oc, CenG1A, CG6891, CCKLR-17D3, Lk6, kl-5, Gnpat, CG5112, CG33494, Pde6, CG14854, CG14851, Jig, AGO2, CG9380, msi, CG7747, Atg9, chinmo, ena, CG15118, CG15111, CG31522,
mys, fs(1)h, Mccc1, Acf, for, lap, CG10055, Eglp4, Eglp2, tup, edl, mirr, rho, Kr-h1, CNBP, CG9849, CG3788, CG2841, Lrch, CLIP-190, grnd, CG10283, CycA, CG7264, CG43064,
siz, CG43072, Rpn9, Hmgcr, Pcyt1, CG32313, Pxn, MEP-1, CG42245, CG32119, CG10962, RpS28a, Mgat2, Axn, nvy, CG43658, SmD3, Oda, CG34232, CG13177, Sfp38D, CG31680, CG17472, CG17470, Trim9,
Sox21a, Polr3B, CG8321, CG43191, 128up, veil, insb, l(3)05822, Dlc90F, CG7126, Polr1E, CG5953, CG3358, Acsl, foxo, CG9932, Enoph, CG12163, CG1113, lic, hep, Ufl1, Ref1, CG1943, Atet,
dar1, Arp2, CG11298, sif, lin-28, Uch-L5R, Muc11A, CG4622, ush, PAN3, CG32486, Sxl, Socs36E, CG5783, CG17681, CG15155, HisRS, Ggt-1, CG6470, Bx, mal, CG1695, CG15456, CG11710, apt,
Ppcs, sim, Rh5, Nfs1, Hacd1, CG4822, CG18787, CG13694, dao, ZnT35C, MYPT-75D, Gmap, CG6912, CG6340, CG42788, slgA, bbx, PGRP-LC, PGRP-LA, Spt-I, Kank, GLaz, CG33137, CG12853, AGBE,
Agps, crc, Mondo, CG46314, sqd, rin, Pp2B-14D, zip, uzip, anchor, Vps60, Eip74EF, zyd, fog, Dyrk2, cert, sws, sn, Fim, CG5445, grn, Sema2a, aux, Chd64, CG14636,
Yip1d1, Vha68-1, mTor, CG9270, GAPcenA, CG7182, l(3)neo38, mlt, KCNQ, Ubc6, Jhbp3, ap, unpg, Srp54k, Gen, CG8026, CG45085, Polr1D, DCTN6-p27, AsnRS, Rich, Ddx1, Csp, CG11523, snRNP-U1-C,
neur, hyx, gukh, dnk, Hsp70Ba, Map60, CG30338, CG1902, CG1827, phyl, Oatp74D, CG6333, chrb, CG44666, CG43711, CG43710, spi, msb1l, Ipp, Kots, CG6023, CG33798, Pmvk, RhoGDI, CG8004,
CG46462, Sgf29, RpL29, CG9752, Arms, RpS21, CG3104, CG2991, Aldh, Phs, Ptp99A, ph-p, D2hgdh, tsg, gd, cac, HUWE1, CG9281, CG15601, cu, CG18577, Ndfip, Krn, CG7484, SP1173,
CG8519, CG33673, CG15357, l(2)37Bb, Rpn3, Phlpp, CG10492, l(1)G0320, RpS28b, CG32700, CG15317, Zip48C, MCPH1, CG42240, CG3842, ckn, aPKC, CG14330, tea, CG30008, CG1513, CG12923, opm, hiw, dob,
ND-B18, Cib2, wtrw, CG17816, ArgRS-m, ss, odd, EMC4, CG33170, CG33169, CG13239, sty, caps, CG30184, Snx17, CG5731, CG5727, ath, CG34159, nec, Spn43Ad, Vhl, TpnC47D, Picot, Nach,
Cpr47Eg, CG9067, CG9062, CG13220, mad2, kri, S6k, dnc, alpha-Man-IIb, TAF1C-like, MESK2, Gbeta76C, Fkbp14, CG8765, CG46395, miple1, mRpL17, Tudor-SN, CG34263, shps, Orct2, Orct, lig, gcm, Mtpalpha,
CG31709, CG17977, CG12769, Tlk, TM4SF, PHDP, CG5597, CG4882, nuf, CG7768, Fmr1, CAH7, CG42663, CG3625, CG11601, Amnionless, en, Ziz, Obp28a, sle, fry, CG12818, Bruce, caup, CG5966,
CG9222, CG13991, elB, Inx7, Inx2, Mnr, CG1494, wor, red, IFT54, ssx, CG3719, CG32813, AMPKalpha, CG9436, CG3420, nclb, lilli, SCAP, NTPase, Lim1, CG30016, CG30015, CG14591, Med,
CycG, stwl, CG3919, stj, gudu, Tsp42Er, Tsp42Eq, CG5149, CG12836, klu, Ca-Ma2d, otk, nudC, Sox21b, CG9674, mib1, lute, Brf, tgy, mRpL49, Coq8, CG4645, Flad1, CG4404, Brms1,
trbl, RpL24, CG7110, CG16957, CG10859, scyl, alpha-Man-Ia, Src64B, HDAC1, CG32246, CG31789, CG10413, CG10333, wrapper, E(spl)m7-HLH, E(spl)m6-BFM, E(spl)m5-HLH, CG13506, spdo, opa, Mnt, Eip93F, sna, Mvl, Cortactin,
AnxB9, kn, tHMG1, cnc, Pfdn5, CG5376, CCT1, Cph, CG15403, msn, sky, mtgo, REPTOR, Eip63E, CG5078, CG40472, CG32425, CG31815, simj, Mst27D, Mnn1, CG8003, CG33689, CG33688, CG33687,
CG32066, Adi1, bsf, Obp22a, Ntf-2r, Npc2a, Got2, amn, Hers, CG3225, CG15628, hth, ara, LpR2, Tet, Wbp2, Ent3, CG10948, CG31523, sac, sick, Not1, Nt5c, l(1)G0004, jb,
Syx16, HERC2, Sox14, PPP1R15, pk, Spn43Ab, Spn43Aa, Kap3, CG34348, CG12828, kay, CG44815, CG33127, CG11912, CG11911, Bmcp, dunk, trn, tgo, path, RpS9, CG3408, CG33703, CG33702, WASp,
Maf1, Hayan, Fit1, CG32547, Ack, kel, bip1, Sfp93F, CG5849, CG42870, CG42869, CG34034, CG31343, Rcc1, Egfrap, CG33523, nht, cyp33, RpL18A, MESR4, Cc2d2a, CG34194, Gdi, CG33298, pst,
CTCF, px, betaTub56D, Pngl, EloC, CG7744, CG11362, Act42A, Synd, CG31223, Adss, pum, Polr3E, CG10584, CG10581, yellow-c, ko, ZnT63C, Su(H), Mettl3, KrT95D, ICA69, CIAPIN1, CG14968, CG10565,
CG7156, 14-3-3epsilon, dre4, Tmhs, GCS2alpha, CG17450, CG13937, Aprt, Tina-1, Rab3-GEF, Cox17, Dbct, CG3770, CG33178, CG33177, CG2811, CG2790, CG15861, CG15027, CG12851, ValRS, Kdm4B, E(spl)mbeta-HLH, E(spl)malpha-BFM, mst,
Itgbn, Ddx56, His4:CG33909, His4:CG33907, His4:CG33905, His4:CG33903, His4:CG33901, His4:CG33889, His4:CG33887, His4:CG33885, His4:CG33883, His4:CG31611, His3:CG33866, His3:CG33863, His3:CG33860, His3:CG33857, His3:CG33854, His3:CG33851, His3:CG33848, His3:CG33845, His3:CG33842, His3:CG33839, His3:CG33836, His3:CG33833, His3:CG33830,
His3:CG33827, His3:CG33824, His3:CG33821, His3:CG33818, His3:CG33815, His3:CG33812, His3:CG33809, His3:CG33806, His3:CG33803, His3:CG31613, His2B:CG33910, His2B:CG33908, His2B:CG33906, His2B:CG33904, His2B:CG33902, His2B:CG33900, His2B:CG33898, His2B:CG33896, His2B:CG33894, His2B:CG33892, His2B:CG33890, His2B:CG33888, His2B:CG33886, His2B:CG33884, His2B:CG33882,
His2B:CG33880, His2B:CG33878, His2B:CG33876, His2B:CG33874, His2B:CG33872, His2B:CG33870, His2B:CG33868, His2A:CG33865, His2A:CG33862, His2A:CG33850, His2A:CG33847, His2A:CG33844, His2A:CG33841, His2A:CG33838, His2A:CG33835, His2A:CG33832, His2A:CG33808, His1:CG33852, His1:CG33831, His1:CG33828, His1:CG33825, His1:CG33822, His1:CG33819, His1:CG33816, His1:CG33810,
His1:CG33807, CG5151, CG42238, CG33796, CG33795, CG32182, CG32181, Adgf-A2, 5-HT2B, ktub, Tmem18, Dyb, DUBAI, Gar1, CG34396, CG30334, CG18666, CG10479, CG5346, CG33099, CG33093, beta4GalT7, Hr96, EMC6, CG45075,
ph-d, Nadk1a, Nadk1b, ens, Rop, RfC4, Ras64B, IA-2, numb, LysRS, Lst8, Hecw, pyd, p130CAS, osk, Sps2, SamDC, Pgant9, CG6966, Frmd5, CG31715, Awh, CG15629, Polr2F, Cerk,
CG34277, CG31542, CG9331, CG31674, CG31673, CG10098, CG10068, Alh, CG34268, CG34267, xmas, baz, CG2962, Ypel, ATPsyndelta, Slob, Myo28B1, CG15312, CG1142, Sox100B, ND-B17, Mtr4, CycE, inaE, CtsB,
CG3808, CG18135, amrt, rhea, qkr58E-3, VepD, Tsp96F, SppL, PolE4, Lnk, ImpE3, CG6044, CG4161, CG2747, CG10903, pcs, mRpL14, Raf, milt, Obp47b, Fpps, CG7745, CG7741, CG43114, CG1354,
CARPB, dmrt99B, Obp99c, erm, Shrm, Mad, Der-1, mthl2, cic, alpha-Est9, Vsx2, TM9SF3, Mkp3, Mics1, MESR6, Eaf6, CNPYb, CG10591, ghi, CG3529, CG3448, CG34460, CG34459, Srg3, CG16898,
Vha44, Hmgs, CG14627, CG14626, CG11380, parvin, Abcd3, Alr, Nup50, TP53INP, CG15019, Asap, heca, per, HLH3B, CG2652, HmgZ, HmgD, His4:CG33899, His4:CG33897, His4:CG33895, His4:CG33893, His4:CG33891, His1:CG33834, CG30403,
Sdb, nanos, CG5835, CG11779, rdgA, e(r), CG8034, Abd-B, CG43709, CG4218, Tim17a2, Hph, tara, Lac, CG42354, CG42353, CG3638, bond, Tsp97E, Hs3st-B, Gr97a, EcR, CG7992, CG7990, CG7889,
CG5521, CG14589, CG14196, AdipoR, ari-1, Hsp67Ba, Hsp27, Hsp26, Hsp23, CG4461, CG43229, nrv3, ncm, Pcl, Loxl1, Hsf, Dsp1, Ctps, CG9921, CG45071, CG11334, CG11333, pyx, Tie, SoxN,
CG33229, CG32243, CG11353, Akap200, unc-5, trio, senju, qtc, eIF3h, akirin, Tm1, Sh3beta, Rpn11, Nepl3, LamC, His3.3A, Crag, CG9205, CG9121, CG45218, CG14036, CG12659, CG12081, spn-F, qless,
mRpL32, gce, CycH, eIF2A, CG7407, CG5877, CG32448, CG1750, CAH6, CG11050, psq, Mbs, Diap1, g, Pi3K59F, His2B:CG17949, His2A:CG33829, His2A:CG33826, His2A:CG33823, His2A:CG33820, His2A:CG33817, His2A:CG33814, His2A:CG31618, His1:CG33813, His1:CG31617,
CG11151, CG11134, ey, Wdr62, Mmp2, Mal-A2, Mal-A1, Irk1, Cyp4e1, CycB3, CG7778, CG46310, CG42493, CG4020, CG31689, CG14273, CG12236, Ae2, Ugt303B3, Ugt303B2, Ugt303B1, E(spl)mgamma-HLH, E(spl)mdelta-HLH, CG43116, CG31248,
CG10175, Gdap2, lectin-22C, Su(dx), Myd88, Ctr1A, Cdc7, CG42296, CG3226, CG3224, mnb, Gr22f, CG9988, CG17712, CG17648, CG12985, CG10011, Pfk, His4:CG33881, His4:CG33879, His4:CG33877, His4:CG33869, His1:CG33864, His1:CG33849, His1:CG33846,
His1:CG33843, His1:CG33840, His1:CG33837, His1:CG33804, His1:CG33801, pds5, otk2, Mppe, sktl, insc, E5, swi2, sdk, rdgBbeta, Poxn, Pld, spir, CngB, Dip-B, CHKov2, CHKov1, CG9288, CG9286, CG42375, jim,
croc, CG5984, CG45428, CG18766, CG17991, CG11226, ps, car, SREBP, Gyc76C, Grip84, CG7530, CG43341, M7BP, CG42637, CG3847, Ac13E, ssp2, lola, Nxf3, Meics, kcc, e(y)2b, alphaTub84B, Tailor
